Organism: Homo sapiens
Source: Harmonizome dataset GO Biological Process Annotations 2023
Set type: biological process
Association: gene-biological process associations from curated gene annotations
Measurement: association by literature curation

Genes (17):
- ATRAID (all-trans retinoic acid induced differentiation factor)
- BMP2 (bone morphogenetic protein 2)
- CCNA2 (cyclin A2)
- EIF2AK2 (eukaryotic translation initiation factor 2 alpha kinase 2)
- FGFR2 (fibroblast growth factor receptor 2)
- GREM1 (gremlin 1, DAN family BMP antagonist)
- HPSE (heparanase)
- LTF (lactotransferrin)
- MN1 (MN1 proto-oncogene, transcriptional regulator)
- NELL1 (neural EGFL like 1)
- NPR3 (natriuretic peptide receptor 3)
- PLXNB1 (plexin B1)
- RHOA (ras homolog family member A)
- SFRP1 (secreted frizzled related protein 1)
- SOX8 (SRY-box transcription factor 8)
- TMEM119 (transmembrane protein 119)
- TNN (tenascin N)

Gene set: regulation of osteoblast proliferation
Any process that modulates the frequency, rate or extent of osteoblast proliferation. (Gene Ontology, GO_0033688)
Link: http://amigo.geneontology.org/amigo/term/GO_0033688
